Organism: Homo sapiens
Source: Human Phenotype Ontology gene annotations

Genes with this phenotype in their diseases (9):
- ANKRD11 (ankyrin repeat domain 11): KBG syndrome (ORPHA:2332, occasional)
- ATP7A (ATPase copper transporting alpha): occipital horn syndrome (OMIM:304150)
- CCN2 (cellular communication network factor 2): spondyloepimetaphyseal dysplasia, Li-Shao-Li type (OMIM:621099, 2/13)
- CTSK (cathepsin K): Pycnodysostosis (ORPHA:763, very frequent); pycnodysostosis (OMIM:265800)
- DSE (dermatan sulfate epimerase): Ehlers-Danlos syndrome, musculocontractural type 2 (OMIM:615539, 1/1)
- GH1 (growth hormone 1): isolated growth hormone deficiency type IA (OMIM:262400, 1/1)
- PEX2 (peroxisomal biogenesis factor 2): peroxisome biogenesis disorder 5A (Zellweger) (OMIM:614866, 1/4)
- RUNX2 (RUNX family transcription factor 2): cleidocranial dysplasia 1 (OMIM:119600)
- TOMM7 (translocase of outer mitochondrial membrane 7): Garg-Mishra progeroid syndrome (OMIM:620601, 1/1)

Phenotype: Persistent open anterior fontanelle
The anterior fontanelle generally ossifies by around the 18th month of life. A persistent open anterior fontanelle is diagnosed if closure is delayed beyond this age.
Identifier: HP:0004474
Synonyms: Front fontanelle stays open; Persistent, open anterior fontanel
Parent terms: is a Delayed closure of the anterior fontanelle
